Phenotype: Total absence of the pericardium
Species: Homo sapiens
Database: Human Phenotype Ontology gene annotations
Description: No pericardium around the heart, occurring as a congenital defect, not the result of a surgical pericardectomy.
Identifier: HP:0011629
Synonyms: Absent pericardium; Congenital absence of the pericardium
Parent terms: is a Congenital defect of the pericardium

Genes with this phenotype in their diseases (1):
- GATA6 (GATA binding protein 6): heart defects, congenital, and other congenital anomalies (OMIM:600001, 1/4)
